GO term: rRNA transcription
Species: Canis lupus familiaris
Database: Gene Ontology annotations
Description: The synthesis of ribosomal RNA (rRNA), any RNA that forms part of the ribosomal structure, from a DNA template.
Identifier: GO:0009303
Parent terms: is a DNA-templated transcription; is a rRNA metabolic process
Child terms with annotated genes: nucleolar large rRNA transcription by RNA polymerase I (3); 5S class rRNA transcription by RNA polymerase III (3)
Aspect: biological process
Evidence codes: IEA electronic annotation

Genes annotated directly: involved in, IEA (4):
- SPIN1 (spindlin 1)
- CAVIN1 (caveolae associated protein 1)
- MARS1 (methionyl-tRNA synthetase 1)
- POLR1G (RNA polymerase I subunit G)

Further genes annotated to more specific terms (6):
GTF3C1 GTF3C2 GTF3C5 POLR1A TAF1B TCOF1
